GO term: GCA codon-amino acid adaptor activity
Species: Candida albicans SC5314
Database: Gene Ontology annotations
Description: A triplet codon-amino acid adaptor activity that recognizes a GCA codon.
Identifier: GO:0033455
Parent terms: is a triplet codon-amino acid adaptor activity
Aspect: molecular function
Evidence codes: ISM sequence model; ISS sequence or structural similarity

Genes annotated directly (3):
- tA(UGC)1 (tRNA-Ala): enables, ISM PMID:9023104
- tA(UGC)3mt: enables, ISM PMID:9023104; ISS PMID:15449175
- tA(UGC)2 (tRNA-Ala): enables, ISM PMID:9023104
